# GO0016311 dephosphorylation

Organism: Rattus norvegicus
Source: miEAA, miRWalk GO mature

microRNAs (4):
rno-miR-499-5p, rno-miR-494-3p, rno-miR-132-3p, rno-miR-21-5p
